# abnormal microtubule bundle formation during mitotic spindle assembly

Organism: Schizosaccharomyces pombe
Source: PomBase single-locus phenotype annotations

A cellular process phenotype in which microtubule bundle formation that takes place as part of mitotic spindle assembly, and which normally results in a parallel arrangement of microtubules, is abnormal.

Genes whose perturbation gives this phenotype (1):
- ase1 (antiparallel microtubule cross-linking factor Ase1): ase1delta (deletion, microscopy) PMID:31615768

Identifier: FYPO:0007126
Synonyms: abnormal microtubule bundle formation involved in mitotic spindle assembly; abnormal mitotic spindle microtubule bundling during prophase
Parent terms: is a abnormal microtubule bundle formation
